# valproic acid

Organism: Homo sapiens
Source: DrugCentral

Targets (5):
- HDAC1 (histone deacetylase 1): inhibitor; pIC50 6.4; enzyme
- ALDH5A1 (aldehyde dehydrogenase 5 family member A1): inhibitor; mechanism of action; enzyme
- UGT1A5 (UDP glucuronosyltransferase family 1 member A5): enzyme
- AKR1A1 (aldo-keto reductase family 1 member A1): pIC50 4.3; enzyme
- HDAC2 (histone deacetylase 2): pIC50 4.21; enzyme
